negative regulation of vasculature development involved in avascular cornea development in camera-type eye
Xenopus tropicalis, Gene Ontology annotations

Any negative regulation of vasculature development that is involved in developing an avascular cornea of a camera-type eye.

Identifier: GO:1901346
Synonyms: down regulation of vasculature development involved in avascular cornea development; down regulation of vasculature development involved in avascular cornea development in camera-type eye; down-regulation of vasculature development involved in avascular cornea development; down-regulation of vasculature development involved in avascular cornea development in camera-type eye; downregulation of vasculature development involved in avascular cornea development; downregulation of vasculature development involved in avascular cornea development in camera-type eye
Parent terms: is a negative regulation of vasculature development; part of avascular cornea development in camera-type eye
Aspect: biological process
Evidence codes: IBA biological aspect of ancestor

Genes annotated directly (1):
- angptl7 (angiopoietin like 7): involved in, IBA
